Absent hallux
Homo sapiens, Human Phenotype Ontology gene annotations

Aplasia of the hallux, that is, a development defect such that the big toe does not develop.

Identifier: HP:0012386
Synonyms: Absent big toe; Agenesis of the halluces; Aplasia of the hallux; Missing big toe
Parent terms: is a Aplasia/Hypoplasia of the hallux

Genes with this phenotype in their diseases (3):
- HOXA13 (homeobox A13): hand-foot-genital syndrome (OMIM:140000, 1/1)
- FIG4 (FIG4 phosphoinositide 5-phosphatase): Yunis-Varon syndrome (OMIM:216340, 1/2)
- GLI3 (GLI family zinc finger 3): Isolated tibial hemimelia (ORPHA:93322, occasional)
